Pou1f1 (POU class 1 homeobox 1)
Rattus norvegicus, TFLink, small- and large-scale evidence

Targets (2398):
2010315B03Rikl, 4930488N24Rikl, Aacs, Aagab, Aak1, Aars1, Aarsd1, Aass, Abat, Abca1, Abca9, Abcb1a, Abcb1b, Abcb4, Abcb6, Abcb8, Abcc10, Abcc9, Abcd2, Abcf2, Abhd1, Abhd12, Abhd17b, Abhd17c, Abhd5,
Abi1, Abraxas1, Abt1, Abtb3, Acadl, Acat1, Acbd4, Accs, Acer3, Acot7, Acp2, Acsf3, Acta2, Actn4, Actr1a, Actr1b, Actr3, Actr5, Actr8, Actrt3, Acvr1, Acvr1b, Adam17, Adam22, Adam24,
Adamdec1, Adamtsl4, Adap2, Adck1, Adck2, Adcy6, Adgrb2, Adh5, Adhfe1, Adi1, Adnp, Adprh, Adprs, Adsl, Adss2, Aen, Afg3l2, Aftph, Agfg1, Ago3, Ahctf1, Ahcy, Ahcyl2, Ahsa1, Aimp2,
Ak2, Ak6, Akap12, Akap13, Akap3, Akap9, Akirin2, Akr1c13, Akr1e2, Akt3, Aktip, Alad, Aldh6a1, Aldh7a1, Alg1, Alg10, Alg3, Alg8, Aloxe3, Alyref, Ambra1, Amd1, Amdhd2, Amn1, Anapc10,
Anapc11, Anapc13, Angel1, Ank2, Ankef1, Ankrd13c, Ankrd26, Ankrd33, Ankrd34a, Ankrd34c, Ankrd40, Ankrd49, Ankrd52, Ankrd54, Anp32e, Aox1, Aox3, Aox4, Ap1s3, Ap2s1, Ap3d1, Ap3s2, Ap4b1, Ap4m1, Ap4s1,
Apaf1, Apex1, Aph1a, Apip, Aplf, Apmap, Apobr, Appbp2, Arfgap1, Arfgap2, Arg1, Arglu1, Arhgap19, Arhgap39, Arhgap44, Arhgef12, Arid4a, Arl2, Arl2bp, Arl8b, Armc1, Armc2, Armc8, Armc9, Arnt,
Arpc2, Arrdc3, Arsa, Arsl, Art4, Arv1, Asap2, Asb3, Asb8, Asic5, Atad1, Atad2, Atad2b, Ate1, Atf1, Atf6, Atf6b, Atf7, Atg101, Atg16l1, Atl1, Atoh7, Atp13a1, Atp1b2, Atp5f1d,
Atp5if1, Atp5mg, Atp5po, Atp6v0a1, Atp6v1a, Atp6v1d, Atp6v1f, Atp6v1g3, Atp7b, Atxn7l1, Atxn7l3b, Avl9, Azi2, Azin1, B3gnt8, B4galt4, B4galt7, Bag3, Bbs10, Bbs2, Bbs4, Bbs9, Bcar1, Bccip, Bckdha,
Bcl2, Bcl2l1, Bcl6, Bcl7c, Bdh2, Becn1, Best1, Bet1l, Bfar, Bfsp1, Bicd2, Birc5, Bloc1s4, Bltp1, Bltp2, Blzf1, Bmal1, Bmpr1a, Bod1l1, Borcs7, Bpnt1, Brca1, Brd7, Brd9, Brf2,
Brms1l, Btbd3, Btbd9, Btf3l4, Bzw2, C10h16orf90, C11h22orf39, C12h12orf76, C13h1orf53, C14h1orf146, C17h10orf67, C18h5orf63, C19h19orf53, C1h11orf58, C1h2orf78l1, C1r, C1rl, C20h6orf136, C2cd3, C2cd4b, C2cd4d, C2h4orf17, C2h4orf46, C2h5orf22, C3h11orf91,
C5h1orf159, C8h3orf18, C9h6orf132, Cables2, Cacnb2, Cage1, Calm1, Calm2, Calm3, Calr3, Calu, Camsap2, Cand1, Cand2, Capn2, Caps2, Capza2, Casc3, Casp8, Cast, Cbfa2t3, Cbr3, Cbx6, Ccdc106, Ccdc107,
Ccdc127, Ccdc137, Ccdc163, Ccdc170, Ccdc174, Ccdc181, Ccdc184, Ccdc191, Ccdc34, Ccdc50, Ccdc59, Ccdc71, Ccdc78, Ccdc92b, Ccna1, Ccnb1, Ccnc, Cct2, Cct3, Cct4, Ccz1, Cd160, Cd200, Cd274, Cd2bp2,
Cd3e, Cd44, Cd80, Cdc16, Cdc25c, Cdc37, Cdc40, Cdc6, Cdca3, Cdca5, Cdca7l, Cdipt, Cdk10, Cdk11b, Cdk12, Cdk2ap1, Cdk2ap2, Cdk5, Cdk5r2, Cdkal1, Cdkl2, Cdkn2aip, Cdnf, Cds1, Cds2,
Cdv3, Celf6, Cenpa, Cenpb, Cenpc, Cenpf, Cenpl, Cenpm, Cenpo, Cenpu, Cep120, Cep250, Cep295, Cep41, Cep76, Cep78, Cep89, Cfap126, Cfap20, Cfap20dc, Cfap263, Cfdp1, Cfl1, Cflar, Cgas,
Cgrrf1, Chac2, Chaf1a, Chaf1b, Chchd3, Chchd4, Chfr, Chkb, Chmp4b, Chn1, Chsy1, Chtf8, Ciao1, Ciao2b, Ciao3, Ciapin1, Ciart, Cic, Cimap1b, Cimip7, Cipc, Cirsr, Cited4, Cklf, Clasp1,
Clasp2, Clasrp, Clcc1, Clcn3, Clcnkb, Cldnd1, Clec16a, Clec2g, Clip4, Cln3, Clp1, Clpb, Clpp, Cltb, Cltc, Cmtr1, Cnbp, Cndp2, Cnep1r1, Cnga1, Cnih1, Cnot11, Cnot12, Cnot2, Cnpy2,
Cntn1, Coa4, Cog6, Cog7, Cog8, Colec11, Commd1, Commd10, Cop1, Copa, Cope, Copg1, Cops2, Cops4, Cops5, Cops6, Coq10a, Coq10b, Coq3, Coq7, Cox17, Cox18, Cox6a1, Cox7a2l, Cox7c,
Cox8a, Coxfa4, Cpg1, Cpq, Cpsf1, Crat, Creb3l1, Creb3l2, Crebl2, Crebrf, Creg1, Crip3, Crlf3, Crls1, Crnkl1, Crot, Crtc1, Crtc2, Crtc3, Cry2, Cryz, Cs, Csf1, Csgalnact1, Csnk1g2,
Cspp1, Csrnp3, Cstf2t, Cstf3, Ctdsp1, Ctnnbl1, Ctr9, Ctsl, Cttnbp2nl, Ctu1, Cul3, Cwc25, Cwf19l1, Cwf19l2, Cxcl10, Cxcl14, Cxcl9, Cxxc1, Cyb5r4, Cyfip2, Cyld, Cyp27a1, Cyp2c6, Cyp2d4, Cyp2u1,
Cyp4f39, Cyria, Cyrib, Dad1, Dag1, Dap, Dapk3, Dars2, Daxx, Dazap1, Dbnl, Dcaf15, Dcaf7, Dck, Dclk1, Dclre1b, Dcp1a, Dcph1, Dctn2, Dctn5, Dctn6, Dcun1d3, Dcxr, Ddc, Ddhd1,
Ddi2, Ddx1, Ddx17, Ddx19a, Ddx19b, Ddx20, Ddx21, Ddx28, Ddx49, Ddx59, Decr2, Defb30, Dennd11, Dennd1a, Dennd1b, Dennd2c, Dennd3, Dennd4c, Depdc7, Det1, Deup1, Dexi, Dffa, Dgcr6, Dgcr8,
Dgke, Dgkz, Dguok, Dhcr7, Dhdh, Dhfr, Dhx36, Dhx37, Diaph1, Dlc1, Dlg5l15, Dlx2, Dmap1, Dmtf1, Dnaaf10, Dnaaf3, Dnah6, Dnai1, Dnaja1, Dnaja2, Dnaja3, Dnajb12, Dnajb2, Dnajc14, Dnajc2,
Dnajc28, Dnajc7, Dnal4, Dnm2, Dnph1, Dnttip2, Doc2g, Dock7, Dohh, Dorip1, Dot1l, Dph2, Dph6, Dpm1, Dpysl2, Dqx1, Drc3, Drc4, Drc8, Drd3, Drg2, Drosha, Dtd1, Dtwd2, Dtx2,
Dtx3l, Dus1l, Dus2, Dus3l, Dusp16, Dusp23, Dusp3, Dusp4, Dusp6, Dusp7, Dync1li2, Dync2li1, Dynlrb1, E2f1, E2f3, E2f6, Ebag9, Echdc1, Eci2, Ecsit, Edem2, Eef1a1, Eef1akmt3, Eef1akmt4, Eef1d,
Eef2k, Efr3b, Ehd4, Ehf, Ei24, Eid2, Eif1b, Eif2ak3, Eif2b4, Eif2d, Eif2s1, Eif3b, Eif3c, Eif3d, Eif3f, Eif3m, Eif4a1, Eif4a2, Eif4b, Eif4e, Eif4enif1, Eif6, Elavl1, Elf3, Ell,
Elmod3, Eloa2l, Emb, Emc3, Emc6, Eme1, Eml5, Eml6, Emx2, Endog, Enpp1, Enpp4, Enpp5, Ensa, Eogt, Epc1, Epcam, Epm2a, Epn1, Eprs1, Eps15l1, Erap1, Ercc1, Ercc2, Ercc4,
Erg28, Ergic2, Ergic3, Eri2, Erich2, Erlin1, Ermp1, Ern1, Ero1b, Esf1, Esrra, Esrrg, Ess2, Etfbkmt, Etfdh, Etv5, Exoc3, Exoc6b, Exosc4, Exosc5, Exosc6, Ext2, F12, F2rl1, F5,
F8, Fa2h, Faap24, Fabp1, Fabp4, Fabp5, Fadd, Fads1, Fam117a, Fam135a, Fam168a, Fam168b, Fam193b, Fam219a, Fam220a, Fam228b, Fam234b, Fam32a, Fam8a1, Fam91a1, Fam98a, Fam98c, Fan1, Fastkd1, Fbxl15,
Fbxl6, Fbxo28, Fbxo31, Fbxo45, Fbxo47, Fbxo7, Fbxo8, Fbxo9, Fbxw12, Fbxw7, Fbxw9, Fchsd2, Fdps, Fdxr, Fem1a, Fez1, Fez2, Fgd6, Fhip2a, Fibp, Fignl1, Fip1l1, Fkbp1a, Fkbp1b, Fkbp2,
Fkbp3, Flg2, Flrt3, Flywch1, Fnbp4, Fndc7, Fnip2, Fntb, Foxj2, Foxk1, Foxn2, Foxn3, Frg1, Fry, Fsbp, Fto, Fuca1, Fut1, Fuz, Fyco1, G3bp1, Gabarapl1, Gabarapl2, Gadd45a, Gal3st1,
Galc, Galnt16, Galnt9, Gar1, Garin5a, Garre1, Gas2, Gatb, Gbe1, Gcat, Gckr, Gclc, Gdpd4, Gemin6, Gfap, Gfm2, Gfpt1, Gfus, Ggn, Gh1, Ghdc, Ghitm, Ghrl, Gigyf2, Gin1,
Ginm1, Gins1, Gins3, Gins4, Gipc1, Glb1, Gle1, Glg1, Glrx5, Gls2, Gmcl1, Gnao1, Gnb1l, Gnb3, Gnrhr, Golph3l, Gorab, Gorasp2, Got2, Gpam, Gpat4, Gpatch2, Gpatch3, Gphra, Gpi,
Gpn1, Gpn3, Gpr108, Gpr161, Gpr3, Gpsm2, Gpt2, Gpx2, Gramd1c, Gramd2b, Grn, Grwd1, Grxcr2, Gsdmc, Gsk3a, Gss, Gsta4, Gstm2, Gstm4, Gstm7, Gstt3, Gtf2a2, Gtf2h4, Gtf3c2, Gtf3c6,
Gtpbp1, Gtpbp10, Gtpbp2, Gys1, Gzf1, H2ac20, H2afx, H2bc21, H2bc27, H3f3b, H4c2, Hacd2, Hadha, Haghl, Hat1, Hbs1l, Hcn3, Hdip1, Heatr3, Heatr5a, Hectd3, Hectd4, Helb, Helz2, Hemk1,
Hepacam2, Herpud1, Hesx1, Hexim1, Hfe, Hibadh, Hif1a, Higd1a, Hipk4, Hist1h2bq, Hmbs, Hmces, Hmg20a, Hmg20b, Hmgb2, Hmgcl, Hmgxb4, Hnrnpc, Hnrnpf, Hnrnph1, Hnrnph3, Hnrnpl, Hook2, Hormad2, Hoxb8,
Hoxc10, Hrob, Hsd17b12, Hsd17b6, Hspa14, Hspa2, Hspa9, Hspbap1, Hsph1, Htatip2, Htra4, Hycc1, Hyls1, Iars2, Iba57, Ice1, Icos, Idh3b, Idi1, Ier3, Ier3ip1, Iffo1, Ifi27, Ifi27l2a, Ifna12l,
Ifnar1, Ifrd2, Ift27, Ift38, Ift46, Ift52, Ift56, Iftap, Ighmbp2, Igsf8, Il17d, Il17ra, Il18, Ilf2, Imp3, Impdh2, Ing3, Ing4, Ing5, Inhbe, Ino80d, Inppl1, Ints10, Ints14, Ints2,
Ints4, Ints5, Ints6, Ints6l, Ipmk, Ipo7, Ipp, Ippk, Iqch, Irak2, Irak4, Irf3, Irgq, Isg15, Isg20l2, Itfg2, Itga10, Itm2c, Itpkc, Itpr1, Itsn2, Izumo4, Jag1, Jag2, Jagn1,
Jmjd6, Josd2, Jund, Kat14, Kat6a, Kat7, Kat8, Katnb1, Kbtbd4, Kcnab3, Kcnma1, Kcnn4, Kctd5, Kdelr2, Kdm3a, Kdm4c, Kdm5a, Kdm5b, Kgd4, Khdc4, Khsrp, Kiaa0586, Kiaa1191, Kif18b, Kif1b,
Kif3b, Kif5a, Kl, Klf10, Klf13, Klf2, Klf5, Klhdc1, Klhdc10, Klhdc4, Klhl28, Klhl32, Klhl41, Klhl7, Kmt2b, Kntc1, Krabd3, Krr1, Krt10, Krt20, Krt25, Krt9, Kxd1, Lactb, Lama4,
Lancl2, Laptm4a, Lars1, Lbh, Lclat1, Lcor, Ldb1, Lefty2, Lekr1, Leng1, Leng8, Leng9, Letm2, Lgr4, Lhx3, Lin37, Lin52, Lix1l, Llgl2, Lmbr1l, Lmf2, Lmna, Lmnb1, Lmod3, Lmtk2,
Lnpk, LOC102547287, LOC103695172, LOC297756, LOC499573, Lonrf1, Lpcat3, Lpin2, Lrp10, Lrp6, Lrp8, Lrrc15, Lrrc3c, Lrrc56, Lrrc59, Lrrc63, Lrrn3, Lrrtm2, Lrwd1, Lsm1, Lsm12, Lsm14b, Lsm4, Lsm6, Lto1,
Ltv1, Luc7l1, Luc7l2, Lurap1l, Lypd3, Lyrm7, Lyrm9, Lysmd1, Mad1l1, Maea, Magohb, Mak16, Man2a1, Manbal, Map1lc3a, Map2, Map3k12, Map3k4, Map4k4, Map4k5, Mapk10, Mapt, Marchf5, Marchf8, Marcks,
Mark3, Mars1, Marveld2, Mat1a, Mblac1, Mbnl2, Mc5r, Mcat, Mccc2, Mcmbp, Mcts1, Mcur1, Mdc1, Mdh1, Mdm2, Mdm4, Me1, Med15, Med16, Med18, Med19, Med21, Med23, Med24, Med25,
Med27, Med9, Mef2d, Megf8, Meis1, Metap2, Mettl14, Mettl17, Mettl22, Mettl2a, Mettl4, Mex3a, Mfng, Mfsd1, Mfsd12, Mgme1, Mgst1, Micos13, Mideas, Mier3, Mims1, Minar2, Minpp1, Miox, Mitf,
Mkks, Mknk1, Mkrn2, Mks1, Mlec, Mlf2, Mlst8, Mlx, Mmachc, Mob3a, Mob4, Mocs3, Mon1a, Morc2, Morn4, Mospd3, Mpv17l, Mr1, Mras, Mre11, Mrfap1, Mroh6, Mrpl11, Mrpl12, Mrpl18,
Mrpl24, Mrpl27, Mrpl28, Mrpl33, Mrpl39, Mrpl4, Mrpl44, Mrpl46, Mrpl48, Mrps10, Mrps11, Mrps12, Mrps17, Mrps21, Mrps27, Mrps31, Ms4a14, Msantd3, Msrb3, mt-Atp6, mt-Atp8, mt-Cytb, Mtarc2, Mtbp, Mtco1,
Mtco2, Mtco3, Mterf1, Mtfr2, Mthfd2, Mtif3, Mtmr1, Mtmr11, Mtmr14, Mtmr3, Mtnap1, Mtnd1, Mtnd2, Mtnd3, Mtpap, Mtus1, Mtx3, Mxd4, Mybpc1, Mycbp, Mycn, Myh9, Myl6, Myo15a, Myo19,
Myo1b, N4bp1, N4bp2l2, Naa12, Naa50, Naa60, Nabp2, Naga, Naif1, Nanp, Nap1l1, Nap1l4, Napb, Napg, Nat8l, Nbas, Ncald, Ncaph2, Ncln, Ncoa4, Ncor2, Ncstn, Ndc80, Ndor1, Ndufa11,
Ndufa12, Ndufa5, Ndufaf2, Ndufaf5, Ndufb2, Ndufb3, Ndufb8, Ndufb9, Ndufc1, Ndufc2, Ndufs4, Ndufs8, Ndufv1, Nedd4, Nedd8, Nedd9, Nelfb, Nemp1, Nf2, Nfatc1, Nfkbib, Nfkbie, Nfkbiz, Nfu1, Ngdn,
Ngrn, Nhej1, Nhlh1, Nhlrc2, Nifk, Nip7, Nipal1, Nipsnap2, Nkap, Nkiras2, Nle1, Nln, Nme1, Nme6, Nmrk2, Nmt1, Nnt, Noa1, Nob1, Nol12, Nol6, Nolc1, Nomo1, Nop10, Nop16,
Npl, Npm3, Nprl2, Nr6a1, Nrarp, Nras, Nrbp1, Nrcam, Nrdc, Nrep, Nrg2, Nrxn2, Nsa2, Nsfl1c, Nsg2, Nsl1, Nsmaf, Nsrp1, Nsun2, Nsun6, Nubp1, Nubp2, Nucks1, Nudcd3, Nudt21,
Numbl, Nup133, Nup153, Nup155, Nup160, Nup205, Nup85, Nxt1, Oaz1, Ocln, Odc1, Ogfod1, Ogt, Ola1, Olfml3, Olr1585, Opa1, Opa3, Opn3, Or10j3b, Or10z1, Or14c39, Or14c43, Or4c102, Or4p19,
Or52b1, Or5a1, Or5m10b, Or5p6b, Or6z7, Or8a1b, Or9a4, Orc2, Orc3, Orc5, Os9, Osbp, Osbpl2, Osgin2, Ost4, Ostc, Ostf1, Otor, Otub1, Otub2, Otud6b, Oxld1, Oxnad1, P2rx3, P2rx7,
P3h3, P4hb, Pabir1, Pabpc4, Pacc1, Pafah1b1, Pafah1b2, Pak1, Pak2, Pak4, Palb2, Pank4, Papola, Paqr8, Pard6b, Parg, Parn, Parp2, Parp6, Parp8, Parp9, Pax6, Pbx1_predicted, Pbx3, Pc,
Pcbp2, Pcca, Pcdhb19, Pcdhb21, Pcdhga7, Pcdhgc3, Pclaf, Pclo, Pcm1, Pcnp, Pcyox1l, Pdcd2l, Pdcl3, Pde4b, Pdhx, Pdia6, Pdlim7, Pds5b, Pdss1, Pdzd7, Pdzrn4, Peak1, Per2, Pet100, Pex11b,
Pex11g, Pex13, Pex16, Pex26, Pex3, Pex6, Pex7, Pfdn1, Pfkfb2, Pfkfb4, Pfkm, Pfn1, Pfn4, Pgap2, Pgk1, Pgp, Pgpep1, Phax, Phb1, Phb2, Phf14, Phkg2, Phlda1, Phlpp1, Phrf1,
Pi4kb, Pias4, Picalm, Pigc, Pigh, Pign, Pigw, Pih1d1, Pik3c2b, Pik3ip1, Pik3r4, Pim2, Pin1, Pjvk, Pkd2l2, Pkmyt1, Pkp4, Pla2g6, Plcd4, Plcl1, Plcxd3, Plec, Plek2, Plekha3, Plekha5,
Plekha7, Plekhg2, Plekhh1, Plekhj1, Plekho1, Plg, Plk1, Plpp1, Plpp6, Plrg1, Pmm2, Pmpcb, Pms2, Pnkp, Pnma1, Pnma8b, Pno1, Pnpla8, Poc5, Pofut3, Pogz, Poldip3, Pole3, Polg, Polg2,
Poln, Polr1c, Polr1f, Polr2a, Polr2b, Polr2c, Polr2g, Polr3a, Polr3e, Polrmt, Pom121, Pomk, Pomt2, Pop1, Pot1, Pou2f1, Ppan, Ppfia3, Ppia, Ppie, Ppil1, Ppil4, Ppip5k2, Ppm1b, Ppm1h,
Ppme1, Ppp1cb, Ppp1r11, Ppp1r12b, Ppp1r12c, Ppp1r1c, Ppp1r37, Ppp2r3a, Ppp2r3c, Ppp2r5c, Ppp4c, Ppp5c, Ppp6c, Ppp6r1, Ppp6r3, Pprc1, Praf2, Prc1, Prcc, Prdm10, Prdx3, Prelid2, Prelid3b, Prickle1, Prim1,
Prkag1, Prkar1a, Prkar1b, Prkca, Prkcb, Prkcg, Prkra, Prkrip1, Prl, Prmt7, Prorp, Prorsd1, Proser1, Prpf18, Prpf19, Prpf39, Prr11, Prr13, Prr5, Prrc2a, Prrg2, Prrg4, Prune1, Prx, Prxl2b,
Psat1, Psd, Psen2, Psenen, Psma5, Psmb2, Psmb4, Psmb7, Psmc1, Psmc2, Psmc3, Psmc3ip, Psmc4, Psmd1, Psmd14, Psmd2, Psmd3, Psmd4, Psmd8, Psme3, Psme3ip1, Psmg1, Pspc1, Ptcd3, Ptch1,
Pten, Ptges3l, Ptgr2, Ptk2, Ptma, Ptpa, Ptpmt1, Ptpn18, Ptprcap, Ptprh, Ptprj, Ptprr, Ptrhd1, Pttg1, Puf60, Pum3, Purb, Pus7, Pwp1, Pxmp4, Pxt1, Pycr2, Pygb, Qars1, Qser1,
Qsox2, Qtrt2, R3hdm1, R3hdm2, Rab13, Rab21, Rab23, Rab27b, Rab29, Rab2a, Rab38, Rab3c, Rab3gap2, Rab40b, Rab5b, Rab9a, Rabgap1l, Rabif, Rac1, Racgap1, Rad17, Rad21, Rad23a, Rad51ap1, Radil,
Raf1, Ralgapa1, Ralgapb, Ranbp1, Ranbp10, Ranbp9, Rap1a, Rap1gds1, Rapgef6, Rbbp5, Rbck1, Rbfox1, Rbl2, Rbm19, Rbm28, Rbm34, Rbm45, Rbm4b, Rbm5, Rbm6, Rbm8a, Rcan1, Rcan2, Rcan3, Rcc1,
Rcn2, Rcvrn, Rdh14, Rdm1, Recql5, Reep3, Relb, Rerg, Resp18, Retsat, Rfc2, Rfc3, Rfc5, Rfk, Rfx1, RGD1560775, RGD1562699, Rgl1, Rgma, Rgs12, Rgs7bp, Rgs9, Rhag, Rhbdd1, Rheb,
Rhebl1, Rhob, Rhobtb3, Rhoq, Ric1, Ric8a, Ric8b, Rida, Rims2, Riok1, Ripk4, Rlf, Rmi2, Rmp64, Rnd2, Rnf10, Rnf13, Rnf141, Rnf144b, Rnf146, Rnf169, Rnf187, Rnf19a, Rnf2, Rnf227,
Rnf25, Rnf41, Rnf43, Rnf44, Rnf6, Rnf8, Rnmt, Rnpc3, Ropn1l, Rpa2, Rpe, Rpgrip1l, Rpia, Rpl18a, Rpl19, Rpl22l1, Rpl24, Rpl27, Rpl28, Rpl3, Rpl30, Rpl32, Rpl34, Rpl35a, Rpl36,
Rpl39, Rpl41, Rpl5, Rpn1, Rpn2, Rps11, Rps12, Rps19bp1, Rps2-ps44, Rps20, Rps23, Rps24, Rps29, Rps3, Rps3a, Rps4x, Rps6kb1, Rps6kb2, Rps7, Rptor, Rras, Rras2, Rrp15, Rrp8, Rsbn1,
Rspry1, Rsrc2, Rsrp1, Rsu1, RT1-DOb, RT1-N2, RT1-N3, Rtbdn, Rtf2, Rtn3, Rtn4, Rtn4r, Rundc1, Rundc3a, Rwdd2a, Rwdd4, Rxfp1, Rxylt1, Sac3d1, Sacm1l, Samd10, Samd12, Samd3, Sap18-ps1, Sap30bp,
Sapcd2, Sars1, Satb1, Satb2, Saysd1, Sbds, Sc5d, Scaf8, Scai, Scamp2, Scand1, Scd, Scfd1, Scn2a, Scn7a, Scnm1, Scnn1a, Scpep1, Scrn2, Scrn3, Scube2, Scyl3, Sde2, Sdf2, Sdf2l1,
Sdhb, Sdhc, Sdk2, Sec11a, Sec22a, Sec23b, Sec23ip, Sec24a, Sec24b, Sec31a, Sec61g, Sec63, Selenoi, Selenom, Selenos, Selenot, Sem1, Sema4f, Sema6b, Senp2, Sephs1, Serac1, Serf1, Sertad1, Setdb1,
Sf1, Sf3a2, Sf3b3, Sf3b4, Sf3b6, Sfpq, Sfswap, Sfxn5, Sgcb, Sgf29, Sgk1, Sgo2, Sgsm1, Sgta, Sh2b1, Sh2d3c, Sh3d19, Sh3gl2, Shisa7, Shkbp1, Shprh, Siah3, Sigmar1, Sik3, Sil1,
Sinhcaf, Sirt2, Sirt4, Sirt6, Ska2, Skint1, Skp1, Slain1, Slamf7, Slc11a1, Slc12a2, Slc12a7, Slc12a8, Slc12a9, Slc15a2, Slc15a4, Slc16a1, Slc16a13, Slc1a5, Slc22a23, Slc23a3, Slc25a10, Slc25a23, Slc25a25, Slc25a36,
Slc25a42, Slc25a48, Slc27a1, Slc29a1, Slc2a13, Slc30a3, Slc30a6, Slc33a1, Slc33a2, Slc35a3, Slc35b4, Slc36a1, Slc37a3, Slc38a7, Slc39a10, Slc39a13, Slc41a2, Slc44a1, Slc47a2, Slc49a4, Slc4a1ap, Slc4a2, Slc52a2, Slc6a16, Slc7a14,
Slc7a6os, Slc9a8, Slfn2, Slirp, Slx4, Slx4ip, Smagp, Smarca2, Smarca4, Smarcal1, Smarcd1, Smarcd3, Smarce1, Smc6, Smco4, Smcr8, Smg5, Smg8, Smim10l1, Smim12, Smim15, Smim19, Smim45, Smpd3, Smu1,
Smurf2, Smyd5, Snapc1, Snapin, Snf8, Snhg11, Snrk, Snrnp27, Snrnp70, Snrpb, Snrpb2, Snrpg, Snta1, Sntb2, Snx1, Snx11, Snx17, Snx27, Snx5, Snx6, Socs7, Sod2, Sorbs2, Sp1, Sp2,
Sp3, Spata17, Spata31d3, Spdya, Specc1l, Spg21, Spg7, Spidr, Spmap1, Spmip11, Spmip8, Spred2, Spred3, Spry4, Spryd3, Spryd4, Spsb3, Spta1, Sptlc2, Sqle, Srbd1, Srd5a1, Srf, Srm, Srrm2,
Srrm3, Srsf1, Ssbp1, Ssmem1, Ssr2, Ssrp1, St3gal1, St6galnac1, St7, Stac, Stag1, Stag2, Stambp, Stard4, Stat3, Stk11ip, Stk3, Stk36, Stk39, Stmn1, Stmn2, Stox2, Stpg2, Stx17, Stxbp2,
Stxbp5l, Styx, Styxl1, Sub1, Suds3, Sufu, Sult2b1, Sumf1, Sumf2, Sumo1, Suox, Supt5h, Supt6h, Supt7l, Sypl1, Sys1, Syt1, Syt12, Syt16, Taco1, Taf13, Taf2, Taf5, Taf6, Taf6l,
Taf9, Tamm41, Tank, Tap1, Tarbp2, Tars1, Tars2, Tas2r103, Tas2r117, Tas2r123, Tasp1, Tax1bp1, Tax1bp3, Tbc1d10a, Tbc1d14, Tbc1d15, Tbc1d31, Tbc1d8, Tbc1d9, Tbk1, Tcea1, Tcerg1, Tcf3, Tchp, Tcof1,
Tctn2, Tdrd7, Tec, Tef, Tekt2, Tent5a, Tent5c, Tesk2, Tet2, Tex9, Tfap4, Tfe3, Tgfb2, Thap1, Thap11, Thap2, Thg1l, Thoc3, Thop1, Thrb, Thsd7a, Thumpd3, Tial1, Timcc, Timeless,
Timm13, Timm21, Timm9, Tinag, Tinf2, Tjap1, Tjp2, Tjp3, Tlcd4, Tlcd5, Tle3, Tle4, Tle6, Tlr3, Tlr9, Tm4sf20, Tm9sf4, Tma16, Tmbim4, Tmbim6, Tmc7, Tmcc3, Tmco1, Tmed2, Tmed3,
Tmem101, Tmem106a, Tmem109, Tmem115, Tmem138, Tmem160, Tmem169, Tmem170a, Tmem185b, Tmem186, Tmem198b, Tmem203, Tmem209, Tmem214, Tmem219, Tmem231, Tmem242, Tmem243, Tmem278, Tmem39a, Tmem43, Tmem62, Tmem65, Tmem70, Tmem79,
Tmem80, Tmf1, Tmlhe, Tmpo, Tmprss7, Tmt1a, Tmx1, Tmx2, Tmx4, Tnfrsf21, Tob1, Tob2, Togaram1, Tom1, Tom1l2, Tomm20, Top1mt, Top2a, Top3a, Top3b, Tor1a, Tp53bp1, Tp53inp2, Tpm3, Tpp1,
Tpr, Traf6, Tram2, Trappc11, Trappc13, Trib1, Trib3, Trim10, Trim17, Trim23, Trim3, Trim35, Trim41, Trip13, Trip4, Trmo, Trmt1, Trmt10a, Trmt11, Trmt2a, Trmt9b, Trnau1ap, Trpc4ap, Trpm8, Trub1,
Try10, Tsacc, Tsfm, Tsga10, Tshr, Tsn, Tsnaxip1, Tspan10, Tspan13, Tspan31, Tspyl4, Ttc13, Ttc21b, Ttc32, Ttc5, Ttc9c, Tti2, Ttk, Ttll10, Ttll6, Tuba1a, Tuba1b, Tubb4b, Tubgcp5, Tuft1,
Tulp2, Tut1, Txlna, Txndc12, Txndc15, Txnl1, Txnl4a, Tyk2, Tymp, Tyrp1, Tysnd1, Tyw2, U2af1l4, Uba1, Uba3, Uba5, Uba6, Uba7, Ube2c, Ube2d3, Ube2e3, Ube2l3, Ube2q1, Ube2s, Ube2t,
Ube2v2, Ube2z, Ube3c, Ube4b, Ubox5, Ubxn1, Ubxn11, Uchl1, Uckl1, Ufc1, Ufm1, Uggt1, Uhmk1, Ulk1, Umps, Unc119, Upp1, Uqcc1, Uqcc3, Uqcc6, Uqcr10, Uqcrfs1, Urgcp, Uri1, Urod,
Uso1, Usp15, Usp19, Usp21, Usp30, Usp32, Usp37, Usp5, Usp7, Utp23, Utp3, Utrn, Vamp1, Vapb, Vbp1, Vcpip1, Vdac3, Vezt, Vhl, Vipas39, Vkorc1, Vkorc1l1, Vmac, Vopp1, Vps26c,
Vps33a, Vps33b, Vps37d, Vps45, Vps4b, Vstm2l, Vta1, Wars2, Wasf1, Wasf3, Washc2c, Washc4, Wbp1l, Wbp2, Wdcp, Wdpcp, Wdr25, Wdr31, Wdr33, Wdr38, Wdr43, Wdr47, Wdr48, Wdr59, Wdr70,
Wdr74, Wfs1, Whamm, Wipi2, Wiz, Wtap, Xab2, Xbp1, Xkr7, Xrcc2, Xrn2, Ybx3, Yif1a, Yipf3, Yipf5, Yju2b, Ypel5, Ythdc1, Ythdf1, Zbtb10, Zbtb5, Zbtb6, Zbtb7a, Zc3h10, Zc3h15,
Zc3hav1l, Zc3hc1, Zcchc8, Zdhhc1, Zdhhc13, Zdhhc23, Zdhhc4, Zfc3h1, Zfhx2, Zfp11, Zfp120, Zfp13, Zfp133, Zfp143, Zfp148, Zfp184, Zfp263, Zfp326, Zfp329, Zfp35, Zfp354c, Zfp384, Zfp385b, Zfp386, Zfp414,
Zfp422, Zfp428, Zfp457, Zfp51, Zfp512, Zfp513, Zfp532, Zfp574, Zfp583, Zfp608, Zfp637, Zfp667, Zfp668, Zfp672, Zfp688, Zfp689, Zfp691, Zfp703, Zfp707, Zfp748, Zfp764, Zfp764l1, Zfp839, Zfp93, Zfp955a,
Zfp958, Zfpl, Zfpl1, Zfr, Zfyve1, Zfyve26, Zfyve27, Zgrf1, Zhx1, Zkscan1, Zkscan2, Zkscan5, Zmat2, Znf48, Znf846, Znfx1, Znhit2, Zranb1, Zscan20, Zswim2, Zswim3, Zw10, Zwint
